Disease: Broad face
Species: Homo sapiens
Database: DisGeNET, all sources
UMLS: C1859680
Class: Finding

Score 0.1 to 0.3 (14):
AGA, FLNA, FLNB, IDUA, NFIA, PTCH1, UBE2A, ZNF711, PTCH2, RAI1, SUFU, SNX14, TBL1XR1, BRAT1
